renal glycosuria
Xenopus laevis, Alliance of Genome Resources disease annotations

A renal tubular transport disease characterized by decreased renal tubular resorption of glucose from the urine in the absence of hyperglycemia and other signs of tubular dysfunction.

Identifier: DOID:9432
Synonyms: GLYS; GLYS1; renal diabetes; renal glucosuria
Parent terms: is a renal tubular transport disease; is a Glycosuria
Child terms with annotated genes: cataract 47 (2); familial renal glucosuria (1)
Evidence codes: IEA electronic annotation

Associated genes (1):
- slc5a2.L (solute carrier family 5 (sodium/glucose cotransporter), member 2 L homeolog): implicated via orthology, IEA based on SLC5A2 (Hsa)

Further genes annotated to more specific terms (2):
slc16a12.L, slc16a12.S
